ornithine catabolic process (GO:0006593)
Homo sapiens, miEAA, GO Annotations indirect mature

microRNAs (1):
- hsa-miR-26b-5p
